# Maternal hypertension

Organism: Homo sapiens
Source: DisGeNET, all sources
Class: Disease or Syndrome

Score 0.1 to 0.3 (14):
- NOS3 (nitric oxide synthase 3)
- NR3C2 (nuclear receptor subfamily 3 group C member 2)
- COL1A1 (collagen type I alpha 1 chain)
- FBN1 (fibrillin 1)
- CFH (complement factor H)
- CFI (complement factor I)
- CD46 (CD46 molecule)
- MIPEP (mitochondrial intermediate peptidase)
- PEX1 (peroxisomal biogenesis factor 1)
- ZMPSTE24 (zinc metallopeptidase STE24)
- AUTS2 (activator of transcription and developmental regulator AUTS2)
- FA2H (fatty acid 2-hydroxylase)
- TRIM8 (tripartite motif containing 8)
- HELLPAR (HELLP associated long non-coding RNA)

Score below 0.1, mostly text-mined (38):
AGT, MMP9, REN, MTHFR, AGTR1, MMP2, MMP7, PGF, TNF, AMH, ANGPT2, ATF3, VPS51, CYP3A4, CYP3A5, CYP21A2, ACE, DECR1, GRK4, GSTP1, HTR2A, IGF1R, LPL, MMP1, MPO,
PTGS2, PTHLH, RENBP, SHBG, SLC6A4, SRD5A2, TIMP1, APLN, SELENBP1, CHST3, HPGDS, CCHCR1, MIR411

UMLS: C0565599
